Organism: Homo sapiens
Source: Enrichr library Rummagene kinases
Set type: gene sets mined from supplementary tables of open-access papers
Resource: https://rummagene.com/

Genes (521):
KLHL26 MRFAP1L1 HEATR4 PER2 NEK11 CFAP126 AKAP17BP PTBP2 TRHR ZNF395 PCGF3 GABRA1 CHSY3 CDH6 MIPEP DECR1 GLUL C1QTNF2 JPH1 TMC5 TAP2 MED1 ENDOU NR4A3 TUBGCP5
PID1 IL18 FKBP5 CUX2 CALU PDE10A PCDHGA10 UNC5C NAAA LCMT2 ZNF90 CENPW BMP2 ZNF716 TMED6 TERF2 HNRNPM RCCD1 CBLN1 CDIN1 RBM44 MOB3B NKX3-1 RAB3B PRSS37
TSPAN31 TMEM53 RBM11 ZNF185 KLRB1 MYORG ATMIN MATN2 QDPR MLLT10 SLC9B2 PRKY POLR2H NAP1L4 MRPS24 EIF3A ANKRD27 TRIM44 WDPCP TENM3 SLC26A3 MTRR YWHAZ RAC1 ZNF490
UNG SRSF6 WWTR1 LNP1 SMAGP ACBD7 ACTRT3 MRPL48 ADIPOR1 FAAP20 TRNP1 CD9 NGRN ELOA ZNF728 RPA2 HSPA5 CTAGE8 PDZRN3 ERICH6B CPPED1 LDAF1 USP28 ZBTB4 EIF5B
PAN3 FRRS1 CDC16 ZNF732 STK4 DCAF4L1 HTR7 CUL2 NKRF SMARCC1 RALGAPB KAT6A CMBL DDI2 SLC30A1 NUCLEOLIN DCAF12 DERL1 AKAP17A NUP153 DCAF4 HNRNPCL2 FAT3 SCUBE1 HLF
COL25A1 MIA2 CTAGE1 FAM3A PTPRD ENTPD1 SRP72 CTAGE9 RETREG1 GPC4 CRABP1 GATA2 CTAGE6 HS3ST3B1 ABITRAM TRPC5 RPL36AL YWHAB MRPL44 HIVEP1 MAPRE1 DYNLL1 STX18 ARID2 TMEM177
TAS2R42 LRRC69 ARRDC4 LRRC42 DHX57 CDK2 FOXP1 PARP8 RNF115 RFLNB VKORC1L1 FBXL16 ATXN7L3B DNAAF4 DDX1 DPYSL3 KCNH8 ADRA2A NEUROG2 FOXN3 MMP2 AGTR1 PALM3 ZNF408 SERPINE3
YWHAE ACOX2 NETO1 MSL2 FAM168B HSPBAP1 SLC31A1 ZC2HC1B DUSP22 PSME4 HNRNPH3 MPP4 MPDZ HUS1 CENATAC EHMT1 ANKS1B PPP3R2 GNPDA1 HMGXB4 KRT10 PTPN1 TUSC3 SLC26A7 RPGRIP1
AIDA KCNV2 CBL RSPH4A ADM HSD17B6 TSHZ2 H3-3A MNT PSMD11 KIF6 IRX5 NOL4L SOX9 NFYA MINAR1 INTS12 MIP HNRNPCL1 SKIDA1 SBNO1 H3-5 TUG1 DLX3 GIPR
NRDC PRKDC CNTNAP3B SERTAD2 PLAC8L1 CNTNAP3C CHMP5 RMND5A MRFAP1 TARDBP MCFD2 RPRD1B SAMD12 MBOAT1 GPR83 GAPVD1 SLC25A30 EBF1 EEF1AKMT3 SETD3 REV1 ARL1 PDLIM4 RPL36A DDX10
TRIB1 SYPL2 SLC25A26 TTC23L CTCF ACADL NFIL3 NID1 BTBD7 PRRC2C PCDHGB2 ELL2 ZNF718 TSHZ1 PTPRJ ZFP36L2 HK2 SARAF GNB1 DPH3 PHLPP1 PAX6 INTS14 GAB3 CTAGE15
COPS2 MSH6 SETD2 DRAM1 PRKCE DZANK1 KIAA2013 PMS2 KDM3A PPTC7 PRR11 RPIA ZNF365 ANP32A CD226 PAWR ZNF117 H1-0 PRKAR2A ANKUB1 ZNF710 LDLRAD3 ADNP2 ZNF383 KCNMB2
CLDN18 ILF3 SLITRK5 ZC3H7A METTL26 LATS2 JCAD GPNMB DMRTA1 IFIT2 NET1 DOCK10 PSMA7 TMPRSS12 CMPK2 CBX5 PCNX1 SOX7 PABPC1 SEPHS2 CYP51A1 TRIP12 ADK CDKL1 KPNA1
ZNF726 RGCC KCNMA1 RAB7A RANBP2 ARHGEF6 PBX2 CNTN1 PHF11 EIF2AK3 ZNF474 PTPN11 DDX21 HNRNPCL4 ABCG2 MICAL2 HOXC8 MRPL16 TBL2 SLITRK6 ZNF629 TXLNG CACNB2 SMAD3 CDHR3
PEG3 PRKX TRIT1 POU3F1 ZBED3 TAF11 GABRQ DCAF4L2 CORO1C COLEC12 CXXC5 SMC1B USP27X OPN1SW M1AP NPTX2 GASK1A FBXO36 TAB2 TOP1 CCDC47 LRRFIP1 ZNF595 DPH3P1 KPNB1
VIRMA ADAMTS2 CDRT4 CORO2B NUP160 ENTPD7 TBX20 SCN3B MECOM CSF1 USP7 CCDC157 CNMD RSAD2 PABPC3 SUPT16H UGDH SPIRE2 ABT1 KICS2 SIAH1 TIAM2 SDC1 SPART DNAJC30
RNF150 CTAGE4 SLC25A4 THY1 SLC6A9 MYO5B SNRPA1 OGFOD1 CHPF HNRNPC TPM4 MYH10 PTCHD1 PTPRE SALL1 OIP5 AIG1 RUNX1 RBBP4 AK2 BIRC6 ZNF354C MAT2A LRP1B AFAP1L1
IL11 SYT17 MAN2B2 DFFA TUBA1C SPATA13 MTTP MCUR1 NFKBIB ARPC5L RNF145 NTPCR ZNF708 EFHD1 DHODH FST TRAF5 PPP2CA PPARGC1B PCYOX1L CHCHD4 GNL2 TMEM107 POLN KCNN3
CLTC PLS3 DIXDC1 PPHLN1 RNF169 WASHC5 HS3ST3A1 KIAA1217 ANKRD40 ETS1 ADGRL2 DIS3 TMEM45B ZNRF1 ZNF398 PDCD1LG2 PPP3R1 GABRB3 AKIRIN2 MEMO1 STAU1 RTN4IP1 TMEM200A LDHA S1PR3
MAPRE2 RCOR1 FAT2 AQP3 MTFMT BACE2 PROSER1 NCBP2AS2 MRPS6 CDH11 WDR49 LRIT3 SLC38A4 ZNHIT3 ADHFE1 PDCL3 NEGR1 UBR5 FMO5 YBEY ANP32CP TTL MAP7D2 CHSY1 KLHDC9
ALK NRBF2 ENKUR MCL1 SLC41A1 SCIMP CTNNA2 ZCCHC24 KIAA1191 PIK3R4 AHDC1 GLIS3 PLD1 FCF1 SIRAL1 CNTNAP3 CDKN2C DFFB GPR87 PHEX GYG1

Gene set: PMC8017594-LSA-2019-00332 Table S3 Table 14.xls-kalirin-GEF1- RAC1-inh DEGs-RAC1 Inhibitor NSC23766 5 uM KALRN
Study: PMC8017594
